Relations of Homo sapiens TLX3 in MSigDB transcription factor motif sets, through Pathway Commons

TLX3 has its expression controlled by AR; ATF3; CRX; ESR1; FOXJ1; FOXO4; MIF; NF1; NFE2L1; PDX1; REL; RELA; SOX5; SOX9; SP1; STAT5A; STAT5B; STAT6; TCF3; TFCP2.